ZNF432 (Homo sapiens): relations recorded in curated interaction databases

ZNF432 interacts with CUL3 (BioGRID) [PMID 35563538]; DCDC2 (IntAct/BioGRID) [PMID 32296183]; NDEL1 (IntAct) [PMID 31413325]; PGRMC1 (IntAct/BioGRID) [PMID 30021884]; SLC9A8 (BioGRID) [PMID 33961781]; TRIM28 (IntAct/BioGRID) [PMID 28514442, 33961781]; ZNF248 (BioGRID) [PMID 33961781].